GO term: cellular response to cisplatin
Species: Sus scrofa
Database: Gene Ontology annotations
Description: Any process that results in a change in state or activity of a cell (in terms of movement, secretion, enzyme production, gene expression, etc.) as a result of a cisplatin stimulus.
Identifier: GO:0072719
Parent terms: is a cellular response to chemical stimulus; is a response to cisplatin
Aspect: biological process
Evidence codes: IEA electronic annotation

Genes annotated directly (2):
- DDX11 (DEAD/H-box helicase 11): involved in, IEA
- TIMELESS (timeless circadian regulator): involved in, IEA
